Organism: Gallus gallus
Source: Gene Ontology annotations
Aspect: biological process
Evidence codes: IBA biological aspect of ancestor; IEA electronic annotation; ISS sequence or structural similarity

Genes annotated directly (5):
- ANAPC5 (anaphase promoting complex subunit 5): involved in, IEA; ISS
- HACE1 (HECT domain and ankyrin repeat containing E3 ubiquitin protein ligase 1): involved in, ISS
- RNF152 (ring finger protein 152): involved in, ISS; IEA
- UBE2D2 (ubiquitin conjugating enzyme E2 D2): involved in, IBA
- ZNRF2 (zinc and ring finger 2): involved in, IBA

Genes annotated directly: involved in, IEA (53):
- ANAPC4 (anaphase promoting complex subunit 4)
- UBR5 (ubiquitin protein ligase E3 component n-recognin 5)
- LOC107050103 (E3 ubiquitin-protein ligase synoviolin-like)
- UBE2G2 (ubiquitin conjugating enzyme E2 G2)
- MID2 (midline 2)
- CDC34 (cell division cycle 34, ubiqiutin conjugating enzyme)
- TTC3 (tetratricopeptide repeat domain 3)
- KBTBD2 (kelch repeat and BTB domain containing 2)
- TRIM55 (tripartite motif containing 55)
- CDC26 (cell division cycle 26)
- MARCHF5 (membrane associated ring-CH-type finger 5)
- UBE3C (ubiquitin protein ligase E3C)
- UBE2K (ubiquitin conjugating enzyme E2 K)
- RNF170 (ring finger protein 170)
- UBE3A (ubiquitin protein ligase E3A)
- ANAPC16 (anaphase promoting complex subunit 16)
- UBE2B (ubiquitin conjugating enzyme E2 B)
- ANAPC2 (anaphase promoting complex subunit 2)
- CDC16 (cell division cycle 16)
- ITCH (itchy E3 ubiquitin protein ligase)
- UBE2T (ubiquitin conjugating enzyme E2 T)
- TRIM65 (tripartite motif containing 65)
- TRIM36 (tripartite motif containing 36)
- KLHL3 (kelch like family member 3)
- MYCBP2 (MYC binding protein 2, E3 ubiquitin protein ligase)
- RNF6 (ring finger protein 6)
- RNF146 (ring finger protein 146)
- A0A8V0X6A1
- FBXO7 (F-box protein 7)
- ANAPC7 (anaphase promoting complex subunit 7)
- RBX1 (ring-box 1)
- CUL1 (cullin 1)
- UBE2G1 (ubiquitin conjugating enzyme E2 G1)
- ANAPC10 (anaphase promoting complex subunit 10)
- RNF126 (ring finger protein 126)
- TRIM25 (tripartite motif containing 25)
- TNFAIP3 (TNF alpha induced protein 3)
- FBXO45 (F-box protein 45)
- UBE2Q2 (ubiquitin conjugating enzyme E2 Q2)
- ANAPC1 (anaphase promoting complex subunit 1)
- TRIM45 (tripartite motif containing 45)
- SKP2 (S-phase kinase associated protein 2)
- CUL3 (cullin 3)
- PARK2 (parkin RBR E3 ubiquitin protein ligase)
- CDC23 (cell division cycle 23)
- CDC27 (cell division cycle 27)
- RFFL (ring finger and FYVE like domain containing E3 ubiquitin protein ligase)
- TOPORS (TOP1 binding arginine/serine rich protein)
- DTX3L (deltex E3 ubiquitin ligase 3L)
- RNF34 (ring finger protein 34)
- TRIM32 (tripartite motif containing 32)
- DTX4 (deltex E3 ubiquitin ligase 4)
- UBR4 (ubiquitin protein ligase E3 component n-recognin 4)

Genes annotated directly: involved in, IBA; IEA (6):
- AMFR (autocrine motility factor receptor)
- FBXO38 (F-box protein 38)
- RNF8 (ring finger protein 8)
- UBE2E1 (ubiquitin conjugating enzyme E2 E1)
- UBE2E3 (ubiquitin conjugating enzyme E2 E3)
- ZNRF1 (zinc and ring finger 1)

GO term: protein K48-linked ubiquitination
A protein ubiquitination process in which a polymer of ubiquitin, formed by linkages between lysine residues at position 48 of the ubiquitin monomers, is added to a protein. K48-linked ubiquitination targets the substrate protein for degradation.
Identifier: GO:0070936
Synonyms: protein K48-linked polyubiquitination
Parent terms: is a protein polyubiquitination
